Organism: Dictyostelium discoideum
Source: Gene Ontology annotations
Aspect: molecular function
Evidence codes: IBA biological aspect of ancestor

Genes annotated directly (1):
- DDB_G0281643 (hypothetical protein): enables, IBA

GO term: monoatomic cation efflux transmembrane transporter activity
Enables the transfer of a cation or cations from the inside of the cell to the outside of the cell across a membrane.
Identifier: GO:0046583
Synonyms: cation efflux permease activity
Parent terms: is a monoatomic cation transmembrane transporter activity; is a efflux transmembrane transporter activity
